Organism: Homo sapiens
Source: DSigDB
Evidence: PubChem bioassay activity

Targets (1):
- CYP2D6 (cytochrome P450 family 2 subfamily D member 6 (gene/pseudogene)): Potency 3.9811 uM

Compound: oxotremorine-M
